sphingolipid transfer activity
Bos taurus, Gene Ontology annotations

Removes a sphingolipid from a membrane or a monolayer lipid particle, transports it through the aqueous phase while protected in a hydrophobic pocket, and brings it to an acceptor membrane or lipid particle.

Identifier: GO:0120016
Parent terms: is a lipid transfer activity
Child terms with annotated genes: ceramide transfer activity (8); sphingomyelin transfer activity (2)
Aspect: molecular function
Evidence codes: IEA electronic annotation

Genes annotated directly (1):
- PLEKHA8 (pleckstrin homology domain containing A8): enables, IEA

Further genes annotated to more specific terms (9):
CERT1, CPTP, GLTP, GLTPD2, MTTP, PHETA2, PITPNB, PLEKHJ1, TMEM63B
